regulation of hemostasis
Rattus norvegicus, Gene Ontology annotations

Any process that modulates the frequency, rate or extent of hemostasis.

Identifier: GO:1900046
Parent terms: is a regulation of biological process; is a regulation of body fluid levels
Regulates: regulates hemostasis
Child terms with annotated genes: regulation of blood coagulation (66); negative regulation of hemostasis (42); positive regulation of hemostasis (26)
Aspect: biological process
Evidence codes: ISO sequence orthology; ISS sequence or structural similarity

Genes annotated directly (1):
- Tph1 (tryptophan hydroxylase 1): involved in, ISS; ISO

Further genes annotated to more specific terms (67):
Adamts18 Adtrp Alox12 Ano6 Anxa2 Anxa5 Apoe Apoh C1qtnf1 Cav1 Cd36 Cd36l1 Cd9 Ceacam1 Comp Cpb2 Emilin2 Enpp4 Ephb2 F11 F12 F2 F2r F2rl1 F3
F7 Fga Fgb Fgg Foxa2 Gp1ba Gp5 Hpse Hrg Hrgl1 Klkb1 Kng1 Kng2 Kng2l1 LOC134486712 Nfe2l2 Pdgfa Pdgfb Pdgfra Pf4 Plau Plg Prdx2 Prkcd Prkg1
Proc S100a9 Serpine1 Serpine2 Serpinf2 Sh2b3 St3gal4 Tbxa2r Tfpi Thbd Thbs1 Tmx1 Tspan8 Ubash3b Vkorc1 Vtn Vwf
